# Intestinal obstruction without mention of hernia

Organism: Homo sapiens
Source: Enrichr library PheWeb 2019
Set type: genes mapped to variants associated with a trait
Resource: http://pheweb.sph.umich.edu/

Genes (28):
- AGAP1 (ArfGAP with GTPase domain, ankyrin repeat and PH domain 1)
- AGMO (alkylglycerol monooxygenase)
- ALOX15 (arachidonate 15-lipoxygenase)
- ARHGAP32 (Rho GTPase activating protein 32)
- ARHGAP42 (Rho GTPase activating protein 42)
- ASB9 (ankyrin repeat and SOCS box containing 9)
- BTC (betacellulin)
- CAND1 (cullin associated and neddylation dissociated 1)
- CCDC179 (coiled-coil domain containing 179)
- CELF2 (CUGBP Elav-like family member 2)
- CELF4 (CUGBP Elav-like family member 4)
- CENPC (centromere protein C)
- COG6 (component of oligomeric golgi complex 6)
- GPR174 (G protein-coupled receptor 174)
- ITM2A (integral membrane protein 2A)
- KAZN (kazrin, periplakin interacting protein)
- MGMT (O-6-methylguanine-DNA methyltransferase)
- MTHFD2L (methylenetetrahydrofolate dehydrogenase (NADP+ dependent) 2 like)
- MTPN (myotrophin)
- P2RY10 (P2Y receptor family member 10)
- PARVA (parvin alpha)
- PCYT1A (phosphate cytidylyltransferase 1A, choline)
- RAMP3 (receptor activity modifying protein 3)
- RP11-204N11.1
- RP11-447L10.1
- RYR3 (ryanodine receptor 3)
- SOX6 (SRY-box transcription factor 6)
- TUBA3C (tubulin alpha 3c)
